# MP:0011423 kidney cortex atrophy

Organism: Mus musculus
Source: Enrichr library MGI Mammalian Phenotype 2017
Set type: genes associated with a phenotype

Genes (13):
Ptgis, Ace, Aprt, REN, Mxi1, Glis2, C1galt1, Lgmn, Gpc3, Adamts1, Agt, Slc3a1, Slc2a9
